Phenotype: vegetative growth: decreased rate
Species: Candida albicans SC5314
Database: Candida Genome Database phenotype annotations
Description: Growth under standard culture conditions (liquid or solid media).

Genes whose perturbation gives this phenotype (236):
- ERG1: repressible, heterozygous diploid, classical genetics, one allele under the control of the MET3 regulatable promoter PMID:15845783
- CDC43 (protein geranylgeranyltransferase type I subunit): null, homozygous diploid, classical genetics PMID:10633104
- DYN1: null, homozygous diploid, classical genetics PMID:15590831
- ELF1: null, heterozygous diploid, classical genetics, phenotype is intermediate between that of wild type and the homozygous null mutant PMID:9720054; null, homozygous diploid, classical genetics PMID:9720054
- NDU1: null, homozygous diploid, systematic mutation set, liquid synthetic complete medium PMID:20543849
- TPS1: null, homozygous diploid, classical genetics, glucose-containing medium at 37 deg C PMID:9683476
- TAF12L: null, homozygous diploid, classical genetics PMID:28275052
- CWH41: null, homozygous diploid, classical genetics, rich medium at 30 deg C PMID:17933909
- CAALFM_C204730WA: null, homozygous diploid, systematic mutation set, liquid synthetic complete medium PMID:20543849
- MMS21: null, homozygous diploid, systematic mutation set, liquid synthetic complete medium PMID:20543849
- PHR2: null, homozygous diploid, classical genetics, acidic pH PMID:9315654
- ALI1: null, homozygous diploid, systematic mutation set, liquid synthetic complete medium PMID:20543849; null, homozygous diploid, classical genetics PMID:26087349
- ALS7: null, homozygous diploid, classical genetics PMID:17654269
- OCH1: null, homozygous diploid, systematic mutation set, liquid synthetic complete medium PMID:20543849; null, homozygous diploid, classical genetics, rate is 75% of wild type PMID:16263704
- DAD2 (Dad2p): reduction of function, heterozygous diploid, classical genetics, severe growth defect at 18 deg C PMID:37793775
- USO5: null, homozygous diploid, classical genetics PMID:26024903
- MAC1 (Mac1p): null, homozygous diploid, classical genetics, low-copper or low-iron media, growth defect is rescued by cupric chloride PMID:15256562
- RIB1: null, homozygous diploid, classical genetics, grows slowly even with ample supply of riboflavin PMID:39404356
- CTK1: null, homozygous diploid, classical genetics PMID:42013161
- MNE1: null, homozygous diploid, classical genetics PMID:31239372
- BMH1: reduction of function, heterozygous diploid, classical genetics, various point mutations cause slow growth to differing degrees: S188P (heat sensitive); K51E (ligand PMID:15184577; reduction of function, heterozygous diploid, classical genetics, permissive temperature, mutant allele integrated at URA3 in bmh1 homozygous null background PMID:15549319; repressible, heterozygous diploid, classical genetics PMID:15184577; 1 more
- SEC4: dominant negative, heterozygous diploid, classical genetics PMID:10572126
- NUE2: null, homozygous diploid, classical genetics PMID:31239372
- CYC3: null, homozygous diploid, classical genetics PMID:9786186
- CHS3: null, homozygous diploid, classical genetics PMID:8636047
- SDS22: repressible, heterozygous diploid, classical genetics, repressing conditions (met/cys) PMID:27328280
- KIP2: null, homozygous diploid, systematic mutation set, liquid synthetic complete medium PMID:20543849
- CET1: null, homozygous diploid, classical genetics, growth defect is more severe at 37 deg C than at 30 deg C PMID:12477801
- ALS6: null, homozygous diploid, classical genetics PMID:17654269
- BCY1 (cAMP-dependent protein kinase regulatory subunit): null, homozygous diploid, classical genetics PMID:28105026
- SNF1: null, heterozygous diploid, classical genetics PMID:9393775; null, homozygous diploid, classical genetics, rich media (YPD) with glucose, growth improves at 37 deg PMID:32817381
- MNN9: null, homozygous diploid, classical genetics PMID:10601199
- RIM13: null, homozygous diploid, classical genetics, alkaline pH PMID:12819929
- SNF7: null, homozygous diploid, classical genetics PMID:17005841; null, homozygous diploid, classical genetics, rich medium, effect is slight PMID:15590834
- CAALFM_C104090CA: null, homozygous diploid, systematic mutation set, liquid synthetic complete medium PMID:20543849
- GOA1: null, homozygous diploid, classical genetics PMID:19717740; null, homozygous diploid, classical genetics PMID:31239372
- CAS4: null, homozygous diploid, classical genetics PMID:18843050
- DOT4: null, homozygous diploid, systematic mutation set, liquid synthetic complete medium PMID:20543849
- SMF11: null, homozygous diploid, classical genetics, doubling time 15%-20% longer than WT PMID:39529282
- BUD32: null, homozygous diploid, classical genetics PMID:42013161
- PMT1: null, homozygous diploid, classical genetics PMID:9694829
- SAP2 (Sap2p): null, homozygous diploid, classical genetics, YCB/BSA media, also exhibits clumping PMID:9284116
- CAALFM_C110500WA: null, homozygous diploid, systematic mutation set, liquid synthetic complete medium PMID:20543849
- MGM1: null, homozygous diploid, classical genetics PMID:30240789
- RAD53: null, homozygous diploid, classical genetics PMID:17182857
- PHO85: repressible, heterozygous diploid, classical genetics PMID:22365851
- CGT1 (mRNA guanylyltransferase): null, heterozygous diploid, classical genetics, increased growth lag, but higher final culture density PMID:10708374
- CCN1: null, heterozygous diploid, classical genetics PMID:10330142; null, homozygous diploid, classical genetics PMID:10330142
- BUR2: null, homozygous diploid, systematic mutation set, liquid synthetic complete medium PMID:20543849
- ATP2 (F1F0 ATP synthase subunit beta): null, homozygous diploid, classical genetics, in synthetic medium PMID:29875745
- RIO1: null, homozygous diploid, classical genetics PMID:42013161
- CAALFM_C500840WA: null, homozygous diploid, systematic mutation set, liquid synthetic complete medium PMID:20543849
- ALS5: null, homozygous diploid, classical genetics PMID:17654269
- IRO1: null, homozygous diploid, classical genetics PMID:16237272
- KRE5: null, homozygous diploid, classical genetics PMID:15590817; null, homozygous diploid, systematic mutation set, liquid synthetic complete medium PMID:20543849
- SWI4: null, homozygous diploid, systematic mutation set, liquid synthetic complete medium PMID:20543849
- VPS34 (phosphatidylinositol 3-kinase): null, homozygous diploid, classical genetics PMID:11065354
- TPD3: null, homozygous diploid, classical genetics PMID:26991697
- COX4: null, homozygous diploid, systematic mutation set, liquid synthetic complete medium PMID:20543849
- MRE11: null, homozygous diploid, classical genetics PMID:17965250
- TOR1: reduction of function, heterozygous diploid, classical genetics, repressing conditions (+doxycycline) PMID:35687592
- GPI19: repressible, heterozygous diploid, classical genetics, repressive conditions, modest decrease in doubling time PMID:20576690
- TUP1 (chromatin-silencing transcriptional regulator): null, homozygous diploid, classical genetics PMID:11737641
- RIM21: null, homozygous diploid, classical genetics, alkaline pH PMID:12819929
- SOL1: null, homozygous diploid, classical genetics PMID:15814839
- NUM11: null, homozygous diploid, classical genetics PMID:40531863
- BEM3: null, homozygous diploid, systematic mutation set, liquid synthetic complete medium PMID:20543849
- CTR1: null, homozygous diploid, classical genetics, growth defect is rescued by exogenous copper PMID:12777486
- NPR2: null, homozygous diploid, systematic mutation set, liquid synthetic complete medium PMID:20543849
- SPT3: null, homozygous diploid, classical genetics, both solid and liquid media PMID:12072450
- BEM1: repressible, heterozygous diploid, classical genetics PMID:12582118
- SRR1: null, homozygous diploid, classical genetics PMID:21841121
- RCA1: null, homozygous diploid, classical genetics, 77% increase of generation time PMID:22253597
- ERG2: null, homozygous diploid, classical genetics PMID:26231054
- HSL1: null, homozygous diploid, systematic mutation set, liquid synthetic complete medium PMID:20543849
- RAD51: null, homozygous diploid, classical genetics PMID:20206282; null, homozygous diploid, classical genetics PMID:37080389
- HFL1: null, homozygous diploid, classical genetics PMID:24450762; null, homozygous diploid, classical genetics PMID:39207097
- OCT1: null, homozygous diploid, classical genetics, on glycerol-containing media and exacerbated by heat PMID:38921377
- CAALFM_CR02430CA: null, homozygous diploid, systematic mutation set, liquid synthetic complete medium PMID:20543849
- AEP1: null, homozygous diploid, classical genetics PMID:31239372
- RIX7: null, heterozygous diploid, classical genetics PMID:17183478
- FCY2: null, homozygous diploid, systematic mutation set, liquid synthetic complete medium PMID:20543849
- SAP3 (aspartyl protease SAP3): null, homozygous diploid, classical genetics, YCB/BSA media PMID:9284116
- KAR3: null, homozygous diploid, systematic mutation set, liquid synthetic complete medium PMID:20543849; null, homozygous diploid, classical genetics PMID:18586948
- VIP1: null, homozygous diploid, classical genetics, on glucose as carbon source PMID:33362729
- GRR1: null, homozygous diploid, systematic mutation set, liquid synthetic complete medium PMID:20543849
- CAALFM_C500580WA (uncharacterized protein): null, homozygous diploid, systematic mutation set, liquid synthetic complete medium PMID:20543849
- SOG2: null, homozygous diploid, classical genetics PMID:18843050
- CSC25: null, homozygous diploid, classical genetics, on all carbon sources tested in both liquid and solid media PMID:36836315
- ADH1: null, homozygous diploid, classical genetics PMID:24607541
- RUB1: null, homozygous diploid, classical genetics PMID:22080453
- TIF35: null, heterozygous diploid, competitive growth PMID:17604452
- HAP5: null, homozygous diploid, classical genetics PMID:16215174
- CAALFM_C209050CA: null, homozygous diploid, systematic mutation set, liquid synthetic complete medium PMID:20543849
- SAP1: null, homozygous diploid, classical genetics, YCB/BSA media PMID:9284116
- RBF1: null, homozygous diploid, classical genetics PMID:24450762
- NRG1 (Nrg1p): null, homozygous diploid, systematic mutation set, liquid synthetic complete medium PMID:20543849; null, homozygous diploid, classical genetics PMID:11532938; null, homozygous diploid, classical genetics PMID:11737641
- NBN1: null, homozygous diploid, classical genetics PMID:18685084
- RAD50: null, homozygous diploid, classical genetics PMID:17965250
- ADE2: null, heterozygous diploid, classical genetics, in the absence of supplemental adenine PMID:11254618
- TFP1: null, homozygous diploid, classical genetics PMID:25220074
- CAALFM_C307550CA: null, homozygous diploid, systematic mutation set, liquid synthetic complete medium PMID:20543849
- SEC61: repressible, heterozygous diploid, classical genetics, severe decrease PMID:15341916
- CAALFM_CR10140WA: null, homozygous diploid, systematic mutation set, liquid synthetic complete medium PMID:20543849; null, homozygous diploid, classical genetics PMID:26087349
- SMP3: repressible, heterozygous diploid, classical genetics PMID:15470093
- HOF1: null, homozygous diploid, classical genetics PMID:31940254
- RAP1 (DNA-binding transcription factor): null, homozygous diploid, classical genetics PMID:20008550
- ICE2: null, homozygous diploid, systematic mutation set, liquid synthetic complete medium PMID:20543849
- PHR1: null, homozygous diploid, classical genetics, alkaline pH PMID:9315654
- TEN1: null, homozygous diploid, classical genetics PMID:20008938
- CAALFM_CR03430WA: null, homozygous diploid, systematic mutation set, liquid synthetic complete medium PMID:20543849
- RAD52: null, homozygous diploid, classical genetics PMID:15306020; null, homozygous diploid, classical genetics, YPD medium, generation time of 140 min PMID:16468988; null, homozygous diploid, classical genetics PMID:17965250
- SPF1: null, homozygous diploid, classical genetics PMID:22745267
- YVH1: null, homozygous diploid, classical genetics PMID:16000712
- FAB1: null, homozygous diploid, classical genetics PMID:12117957
- AUT7: null, homozygous diploid, classical genetics, reduced growth at 37 deg C PMID:42361441
- GIN1: null, homozygous diploid, classical genetics PMID:17182857
- ESS1: conditional, heterozygous diploid, classical genetics, permissive temperature, cells arrest in late mitosis, after nuclear division, at nonpermissive temperature PMID:11805043
- MET4: null, homozygous diploid, classical genetics, Decreased rate of growth on rich medium PMID:33724418
- CUP5: repressible, heterozygous diploid, classical genetics, repressive conditions, doxycycline or tetracycline PMID:23913543
- KIP3: null, homozygous diploid, systematic mutation set, liquid synthetic complete medium PMID:20543849
- YBL053: null, homozygous diploid, systematic mutation set, liquid synthetic complete medium PMID:20543849
- CAALFM_C208650WA: null, homozygous diploid, systematic mutation set, liquid synthetic complete medium PMID:20543849
- RIO2 (protein kinase): null, homozygous diploid, classical genetics PMID:42013161
- CAALFM_CR04350CA: null, homozygous diploid, systematic mutation set, liquid synthetic complete medium PMID:20543849
- CAALFM_C400610WA: null, homozygous diploid, systematic mutation set, liquid synthetic complete medium PMID:20543849
- CAALFM_C109790CA: null, homozygous diploid, systematic mutation set, liquid synthetic complete medium PMID:20543849
- SUR7: null, homozygous diploid, classical genetics PMID:38938278
- RIM8: null, homozygous diploid, classical genetics, pH 4 or 7 PMID:10601209; null, homozygous diploid, classical genetics, alkaline pH PMID:12819929
- SRV2 (adenylate cyclase-binding protein): null, homozygous diploid, classical genetics, liquid minimal medium (YNB) but not rich medium (YPD) PMID:11325951
- FZO1: null, homozygous diploid, classical genetics PMID:23979757
- NUE1: null, homozygous diploid, classical genetics PMID:31239372
- FAS1: null, heterozygous diploid, competitive growth, modest effect PMID:17604452
- MAD2: null, homozygous diploid, classical genetics PMID:31817479; null, homozygous diploid, systematic mutation set, liquid synthetic complete medium PMID:20543849
- ULP2: null, homozygous diploid, systematic mutation set, liquid synthetic complete medium PMID:20543849
- MIG1: null, homozygous diploid, classical genetics PMID:11737641
- MCU1: null, homozygous diploid, classical genetics, Lees glucose medium at 25 or 37 deg PMID:25626172
- ECM25: null, homozygous diploid, classical genetics PMID:18368314
- TOP1: repressible, heterozygous diploid, classical genetics PMID:9043115
- PIR1 (beta-1,3-glucan linked protein): null, heterozygous diploid, classical genetics, minimal medium at 28 or 37 deg C PMID:15470096
- YPK1: null, homozygous diploid, classical genetics, extremely slow growing PMID:37561787; reduction of function, homozygous diploid, classical genetics, grows as slowly as the null mutant PMID:37561787; reduction of function, homozygous diploid, classical genetics, growth intermediate between WT and the null mutant PMID:37561787
- MTG2: null, homozygous diploid, systematic mutation set, liquid synthetic complete medium PMID:20543849
- MRS4: null, homozygous diploid, classical genetics PMID:22846114
- MCA1: null, homozygous diploid, classical genetics, both rich and minimal media PMID:19049890
- PTK2: null, homozygous diploid, classical genetics PMID:42013161
- CAT1 (catalase A): null, homozygous diploid, classical genetics, 42 deg C PMID:12906099
- SPT6: null, homozygous diploid, classical genetics, standard temperature, very slow growth PMID:20060921
- ECM33: null, homozygous diploid, classical genetics PMID:16400176; null, heterozygous diploid, classical genetics, rate is similar to that of homozygous null mutant PMID:16400176
- CNH1: null, heterozygous diploid, classical genetics, slow growth, intermediate phenotype PMID:10832630; null, homozygous diploid, classical genetics PMID:10832630
- CBF1: null, homozygous diploid, classical genetics PMID:14659878
- CAALFM_C500530WA: null, homozygous diploid, systematic mutation set, liquid synthetic complete medium PMID:20543849
- CAALFM_C302190CA: null, homozygous diploid, systematic mutation set, liquid synthetic complete medium PMID:20543849
- DPB4: null, homozygous diploid, classical genetics PMID:24450762; null, homozygous diploid, classical genetics PMID:39207097
- HYM1: null, homozygous diploid, classical genetics PMID:18843050
- YFH1: null, homozygous diploid, classical genetics, both rich and minimal media PMID:15469520
- MCI4: null, homozygous diploid, systematic mutation set, liquid synthetic complete medium PMID:20543849; null, homozygous diploid, classical genetics PMID:26087349
- PEX8: null, homozygous diploid, systematic mutation set, liquid synthetic complete medium PMID:20543849
- HOG1: null, homozygous diploid, systematic mutation set, liquid synthetic complete medium PMID:20543849
- VAM6: null, homozygous diploid, systematic mutation set, liquid synthetic complete medium PMID:20543849
- BTA1: null, homozygous diploid, systematic mutation set, liquid synthetic complete medium PMID:20543849
- CAALFM_C603600CA: null, homozygous diploid, systematic mutation set, liquid synthetic complete medium PMID:20543849
- ERG27: repressible, heterozygous diploid, classical genetics, strain grows poorly and exhibits a sterol profile like that of an S. cerevisiae erg27 mutant PMID:15552648
- CYR1: null, homozygous diploid, classical genetics, growth defect is rescued by cAMP PMID:14506030; null, homozygous diploid, classical genetics PMID:37318518; null, homozygous diploid, classical genetics PMID:11694594
- CAALFM_C404090CA: null, homozygous diploid, systematic mutation set, liquid synthetic complete medium PMID:20543849
- SPT8: null, homozygous diploid, systematic mutation set, liquid synthetic complete medium PMID:20543849; null, homozygous diploid, classical genetics PMID:35350439
- TSC11: null, homozygous diploid, systematic mutation set, liquid synthetic complete medium PMID:20543849
- CAALFM_C108800WA: null, homozygous diploid, systematic mutation set, liquid synthetic complete medium PMID:20543849
- SSQ1: repressible, heterozygous diploid, classical genetics, repressing conditions (doxycycline), severe growth defects PMID:28163187
- SEC15: repressible, heterozygous diploid, classical genetics, repressible conditions (glucose media), doubling time 3 times longer than wt PMID:27225289
- GCN4: null, homozygous diploid, classical genetics PMID:15075282
- EMC9: null, homozygous diploid, systematic mutation set, liquid synthetic complete medium PMID:20543849
- STN1: null, homozygous diploid, classical genetics PMID:20008938
- YAF9: reduction of function, homozygous diploid, classical genetics, slow growing equivalent to null mutant PMID:38376217
- RCK2: null, homozygous diploid, classical genetics PMID:18625027
- YPD1: null, homozygous diploid, classical genetics PMID:24489039
- CAALFM_C201910WA (uncharacterized protein): null, homozygous diploid, systematic mutation set, liquid synthetic complete medium PMID:20543849
- SHP1: null, homozygous diploid, classical genetics PMID:22542681
- VPS11: null, homozygous diploid, classical genetics PMID:12796286
- CAALFM_C300640WA: null, homozygous diploid, systematic mutation set, liquid synthetic complete medium PMID:20543849
- UBR2: null, homozygous diploid, systematic mutation set, liquid synthetic complete medium PMID:20543849
- CAALFM_C106920CA: null, homozygous diploid, systematic mutation set, liquid synthetic complete medium PMID:20543849
- RHB1: null, homozygous diploid, systematic mutation set, liquid synthetic complete medium PMID:20543849
- PET111: null, homozygous diploid, classical genetics PMID:31239372
- MIR1: null, homozygous diploid, classical genetics PMID:40083413
- KIC1: null, homozygous diploid, systematic mutation set, liquid synthetic complete medium PMID:20543849; null, homozygous diploid, classical genetics PMID:18843050
- GLX3: null, homozygous diploid, classical genetics, glycerol as carbon source PMID:24302734
- RPS4A: null, homozygous diploid, classical genetics PMID:25937438
- KRE6: null, homozygous diploid, classical genetics PMID:39636210
- CRK1: null, homozygous diploid, classical genetics, in both complete and minimal media PMID:42622417
- BGL2 (glucan 1,3-beta-glucosidase): null, homozygous diploid, classical genetics, effect is slight PMID:9043114
- TUB2: null, heterozygous diploid, competitive growth PMID:17604452
- GIN4 (protein kinase): null, homozygous diploid, systematic mutation set, liquid synthetic complete medium PMID:20543849; null, homozygous diploid, classical genetics PMID:14769857
- COR1: null, homozygous diploid, classical genetics PMID:36923588
- SPT7: null, homozygous diploid, classical genetics PMID:35350439
- ARF1: null, homozygous diploid, classical genetics PMID:29603662
- MED3: null, homozygous diploid, classical genetics, on YPE-glucose and YEP-galactose PMID:38048294
- PGA10: null, homozygous diploid, systematic mutation set, liquid synthetic complete medium PMID:20543849
- TOM1: null, homozygous diploid, systematic mutation set, liquid synthetic complete medium PMID:20543849
- NUO3: null, homozygous diploid, classical genetics PMID:31239372
- QCR7: null, homozygous diploid, classical genetics PMID:36923588
- FKH2: null, homozygous diploid, classical genetics PMID:12455696
- GEM1: null, homozygous diploid, classical genetics PMID:29326680
- MYO2: null, homozygous diploid, classical genetics PMID:12583918
- ABD1: null, homozygous diploid, classical genetics, growth defect is more severe at 37 deg C than at 30 deg C PMID:12477801
- LAT1: null, homozygous diploid, classical genetics, impaired growth visible by 6 hours of culture PMID:41837434
- CTR9: null, homozygous diploid, classical genetics PMID:39316797
- COE1: null, homozygous diploid, classical genetics PMID:31239372
- QCR8: null, homozygous diploid, classical genetics PMID:36923588
- CLB4: null, homozygous diploid, systematic mutation set, liquid synthetic complete medium PMID:20543849
- RCY1: null, homozygous diploid, systematic mutation set, liquid synthetic complete medium PMID:20543849
- ROT2: null, homozygous diploid, classical genetics, rich medium at 30 deg C PMID:17933909
- QCE1: null, homozygous diploid, classical genetics PMID:31239372
- CAALFM_CR02620CA: null, homozygous diploid, systematic mutation set, liquid synthetic complete medium PMID:20543849
- CAALFM_C109020WA: null, homozygous diploid, systematic mutation set, liquid synthetic complete medium PMID:20543849
- CBK1: null, homozygous diploid, classical genetics PMID:18843050
- MNS1: null, homozygous diploid, classical genetics, rich medium at 30 deg C PMID:17933909
- ERG24: null, homozygous diploid, classical genetics PMID:11897574; null, homozygous diploid, classical genetics PMID:26231054
- RAS1: null, homozygous diploid, classical genetics, on all carbon sources tested in both liquid and solid media PMID:36836315; null, homozygous diploid, classical genetics PMID:10515923; null, homozygous diploid, classical genetics, growth defect is rescued by cAMP PMID:11722734
- RIM101: null, homozygous diploid, classical genetics, alkaline pH PMID:12819929
- NUO4: null, homozygous diploid, classical genetics PMID:31239372
- RIM20: null, homozygous diploid, classical genetics, alkaline pH PMID:12819929
- VMA11: null, homozygous diploid, classical genetics, neutral pH PMID:18466294
- COE2: null, homozygous diploid, classical genetics PMID:31239372
- NUO1 (Nuo1p): null, homozygous diploid, classical genetics PMID:25801605; null, homozygous diploid, systematic mutation set, liquid synthetic complete medium PMID:20543849
- RAD6: repressible, heterozygous diploid, classical genetics PMID:10712706
- RIP1: null, homozygous diploid, classical genetics PMID:36923588
- TUB1: null, heterozygous diploid, competitive growth, modest effect PMID:17604452
- EMF1: null, homozygous diploid, classical genetics PMID:31239372
- MOB2 (Mob2p): null, homozygous diploid, classical genetics PMID:18843050
- PWP1 (rRNA-processing protein): null, homozygous diploid, systematic mutation set, liquid synthetic complete medium PMID:20543849
- DCR1: reduction of function, homozygous diploid, classical genetics PMID:38625945; repressible, heterozygous diploid, classical genetics PMID:22173636
- SIN3: null, homozygous diploid, systematic mutation set, liquid synthetic complete medium PMID:20543849
- NUO2: null, homozygous diploid, classical genetics PMID:26087349; null, homozygous diploid, classical genetics PMID:25801605; null, homozygous diploid, systematic mutation set, liquid synthetic complete medium PMID:20543849
- CLA4: null, homozygous diploid, systematic mutation set, liquid synthetic complete medium PMID:20543849
- PMA1: reduction of function, heterozygous diploid, classical genetics, with 1M NaCl or 0.5M KCl PMID:31143168
- SIR2: overexpression, heterozygous diploid, classical genetics, slight decrease PMID:10228170
